Relations of Homo sapiens SDF2 in curated interaction databases, through Pathway Commons

SDF2 interacts with ALS2 (IntAct/BioGRID) [PMID 28514442, 33961781]; BAP1 (BioGRID) [PMID 35446349]; BMP1 (BioGRID) [PMID 33961781]; C11orf54 (BioGRID) [PMID 26344197]; CALR3 (BioGRID) [PMID 34079125]; CCNF (BioGRID) [PMID 36114006]; CNPY3 (BioGRID) [PMID 36966971]; CNTNAP1 (BioGRID) [PMID 33961781]; CTSS (BioGRID) [PMID 34709727]; DMWD (IntAct/BioGRID) [PMID 19615732]; DNAJB11 (IntAct/BioGRID) [PMID 26186194, 28514442, 33957083, 33961781]; DPP4 (BioGRID) [PMID 34709727]; EGFR (BioGRID) [PMID 24797263]; ESR2 (BioGRID) [PMID 29509190]; HNF4A (BIND) [PMID 14988562]; HNRNPD (BioGRID) [PMID 15231747]; HSPA5 (IntAct/BioGRID) [PMID 28514442]; HSPB2 (IntAct/BioGRID) [PMID 26465331]; ILK (IntAct/BioGRID) [PMID 32707033]; INSR (IntAct/BioGRID) [PMID 35384245]; ITFG1 (BioGRID) [PMID 25437307]; MAPT (IntAct) [PMID 35063084]; MAX (BIND) [PMID 12808131]; MYC (BIND/BioGRID) [PMID 12808131, 35013218]; MYCN (BioGRID) [PMID 35013218].
SDF2 interacts with NECTIN3 (BioGRID) [PMID 26186194]; NR2C2 (BioGRID) [PMID 30463901]; NTRK3 (IntAct/BioGRID) [PMID 35384245]; NUBPL (BioGRID) [PMID 33961781]; PLD4 (BioGRID) [PMID 35007762]; PSG1 (IntAct/BioGRID) [PMID 28514442, 33961781]; PSKH2 (IntAct/BioGRID) [PMID 32707033]; PTPRO (BioGRID) [PMID 27432908, 28675297]; RNF128 (BioGRID) [PMID 32614325]; RNF4 (BioGRID) [PMID 29180619]; ROS1 (IntAct/BioGRID) [PMID 35384245]; SDF2L1 (BioGRID) [PMID 33961781]; SECTM1 (IntAct/BioGRID) [PMID 30833792]; SLCO1A2 (BioGRID) [PMID 33961781]; SYNJ2BP (BioGRID) [PMID 31536960]; TAF1 (BIND) [PMID 12808131]; TGOLN2 (BioGRID) [PMID 35696571]; TMPRSS11B (BioGRID) [PMID 34709727]; TMPRSS2 (BioGRID) [PMID 34709727]; TOMM40 (BioGRID) [PMID 31536960]; TOMM5 (BioGRID) [PMID 31536960]; TRIM67 (BioGRID) [PMID 36215168]; TUBA1A (BioGRID) [PMID 33961781]; TUBB8 (BioGRID) [PMID 33961781]; UBC (BioGRID) [PMID 28190767].
SDF2 interacts with VDAC3 (BioGRID) [PMID 31536960]; ZER1 (BioGRID) [PMID 33961781]; ZNRF4 (BioGRID) [PMID 32614325]; ZRANB1 (BioGRID) [PMID 35944360].